Gene set: glycolipid biosynthetic process
Species: Homo sapiens
Database: Harmonizome dataset GO Biological Process Annotations 2015
Description: The chemical reactions and pathways resulting in the formation of glycolipid, a class of 1,2-di-O-acylglycerols joined at oxygen 3 by a glycosidic linkage to a carbohydrate part (usually a mono-, di- or tri-saccharide). (Gene Ontology, GO_0009247)
Link: http://amigo.geneontology.org/amigo/term/GO:0009247
Set type: biological process

Genes (38):
- DPM2 (dolichyl-phosphate mannosyltransferase subunit 2, regulatory)
- ST8SIA1 (ST8 alpha-N-acetyl-neuraminide alpha-2,8-sialyltransferase 1)
- PIGU (phosphatidylinositol glycan anchor biosynthesis class U)
- ST8SIA4 (ST8 alpha-N-acetyl-neuraminide alpha-2,8-sialyltransferase 4)
- PIGL (phosphatidylinositol glycan anchor biosynthesis class L)
- ST6GALNAC6 (ST6 N-acetylgalactosaminide alpha-2,6-sialyltransferase 6)
- A3GALT2 (alpha 1,3-galactosyltransferase 2)
- PGAP3 (post-GPI attachment to proteins phospholipase 3)
- PIGZ (phosphatidylinositol glycan anchor biosynthesis class Z (Gwada blood group))
- A4GALT (alpha 1,4-galactosyltransferase (P1PK blood group))
- PIGA (phosphatidylinositol glycan anchor biosynthesis class A)
- ST6GALNAC5 (ST6 N-acetylgalactosaminide alpha-2,6-sialyltransferase 5)
- B3GNT5 (UDP-GlcNAc:betaGal beta-1,3-N-acetylglucosaminyltransferase 5)
- ST8SIA6 (ST8 alpha-N-acetyl-neuraminide alpha-2,8-sialyltransferase 6)
- B4GALNT1 (beta-1,4-N-acetyl-galactosaminyltransferase 1)
- GAL3ST1 (galactose-3-O-sulfotransferase 1)
- PIGH (phosphatidylinositol glycan anchor biosynthesis class H)
- GBGT1 (globoside alpha-1,3-N-acetylgalactosaminyltransferase 1 (FORS blood group))
- PIGY (phosphatidylinositol glycan anchor biosynthesis class Y)
- DPM3 (dolichyl-phosphate mannosyltransferase subunit 3, regulatory)
- ST3GAL5 (ST3 beta-galactoside alpha-2,3-sialyltransferase 5)
- LARGE1 (LARGE xylosyl- and glucuronyltransferase 1)
- MPPE1 (metallophosphoesterase 1)
- ST8SIA3 (ST8 alpha-N-acetyl-neuraminide alpha-2,8-sialyltransferase 3)
- PYURF (PIGY upstream open reading frame)
- UGCG (UDP-glucose ceramide glucosyltransferase)
- ST8SIA5 (ST8 alpha-N-acetyl-neuraminide alpha-2,8-sialyltransferase 5)
- PIGV (phosphatidylinositol glycan anchor biosynthesis class V)
- PGAP2 (post-GPI attachment to proteins 2)
- PIGC (phosphatidylinositol glycan anchor biosynthesis class C)
- PIGB (phosphatidylinositol glycan anchor biosynthesis class B)
- DPM1 (dolichyl-phosphate mannosyltransferase subunit 1, catalytic)
- CWH43 (cell wall biogenesis 43 C-terminal homolog)
- PIGF (phosphatidylinositol glycan anchor biosynthesis class F)
- ST8SIA2 (ST8 alpha-N-acetyl-neuraminide alpha-2,8-sialyltransferase 2)
- PIGO (phosphatidylinositol glycan anchor biosynthesis class O)
- PIGG (phosphatidylinositol glycan anchor biosynthesis class G (EMM blood group))
- UGT8 (UDP glycosyltransferase 8)
